GO term: root hair cell tip growth
Species: Arabidopsis thaliana
Database: Gene Ontology annotations
Description: Localized growth of a plant root hair tip by extension of the cell wall.
Identifier: GO:0048768
Synonyms: root hair tip growth
Parent terms: is a cell tip growth; part of root hair elongation
Aspect: biological process
Evidence codes: IBA biological aspect of ancestor; IEA electronic annotation; IEP expression pattern; IGI genetic interaction; IMP mutant phenotype

Genes annotated directly (31):
- ACT2 (actin 2): acts upstream of or within, IMP PMID:19304937
- ACT8 (actin 8): acts upstream of or within, IMP PMID:19304937
- AGD1 (ARF-GAP domain 1): acts upstream of or within, IMP PMID:28646092
- AT1G48550 (Vacuolar protein sorting-associated protein 26): acts upstream of or within, IGI with VTI13 PMID:29495075
- AT1G76880 (Duplicated homeodomain-like superfamily protein): involved in, IEP PMID:39891516
- AT2G01060 (myb-like HTH transcriptional regulator family protein): involved in, IEP PMID:39891516
- AT2G41970 (Protein kinase superfamily protein): acts upstream of or within, IMP PMID:26378127
- AT5G41950 (Tetratricopeptide repeat (TPR)-like superfamily protein): acts upstream of or within, IMP PMID:26941089 | involved in, IBA
- AT5G49680 (SABRE-like protein): involved in, IMP PMID:14675453
- AtHB23 (homeobox protein 23): involved in, IEP PMID:39891516
- CIPK13 (CBL-interacting protein kinase 13): involved in, IGI with CIPK13 PMID:38980916
- CIPK18 (CBL-interacting protein kinase 18): involved in, IGI with CIPK13 PMID:38980916
- COW1 (Sec14p-like phosphatidylinositol transfer family protein): acts upstream of or within, IMP PMID:15546352 | involved in, IMP PMID:15728190
- GCP2 (gamma-tubulin complex protein 2): acts upstream of or within, IMP PMID:16603653 | involved in, IEA
- HAM1: acts upstream of or within, IMP PMID:21173022 | involved in, IBA
- HAM2: acts upstream of or within, IMP PMID:21173022 | involved in, IBA
- HAM3 (GRAS family transcription factor): acts upstream of or within, IMP PMID:21173022 | involved in, IBA
- HB16 (homeobox protein 16): involved in, IEP PMID:39891516
- MAP18 (microtubule-associated protein 18): acts upstream of or within, IMP PMID:23445487
- MRH2 (Armadillo/beta-catenin repeat family protein / kinesin motor family protein): acts upstream of or within, IMP PMID:17957256; IMP PMID:17971038; IMP PMID:25248719
- PI-4KBETA1 (phosphatidylinositol 4-OH kinase beta1): acts upstream of or within, IGI with PI-4KBETA2 PMID:16567499 | involved in, IEA
- PI-4KBETA2 (phosphatidylinositol 4-OH kinase beta2): acts upstream of or within, IGI with PI-4KBETA1 PMID:16567499 | involved in, IEA
- PIP5K3 (1-phosphatidylinositol-4-phosphate 5-kinase 3): acts upstream of or within, IMP PMID:18281506
- RHD4 (Phosphoinositide phosphatase family protein): acts upstream of or within, IMP PMID:18281508
- RHD6 (ROOT HAIR DEFECTIVE6): involved in, IEP PMID:39823230
- SHV2 (COBRA-like extracellular glycosyl-phosphatidyl inositol-anchored protein family): acts upstream of or within, IGI with COBL7 PMID:35104663
- TCTP (translationally controlled tumor protein): acts upstream of or within, IMP PMID:19060111
- TOPP8 (Calcineurin-like metallo-phosphoesterase superfamily protein): acts upstream of or within, IGI with TOPP9 PMID:29991535
- TOPP9 (Calcineurin-like metallo-phosphoesterase superfamily protein): acts upstream of or within, IGI with TOPP8 PMID:29991535
- TUBG1 (gamma-tubulin): acts upstream of or within, IMP PMID:16603653 | involved in, IEA
- XIK (myosin family protein with Dil): acts upstream of or within, IMP PMID:17458634
